Organism: Escherichia coli K-12
Source: Gene Ontology annotations
Aspect: molecular function
Evidence codes: IBA biological aspect of ancestor; IDA direct assay; IEA electronic annotation

Genes annotated directly (1):
- rsmH (16S rRNA m(4)C1402 methyltransferase): enables, IDA PMID:19965768; IBA; IEA

GO term: rRNA (cytosine-N4-)-methyltransferase activity
Catalysis of the reaction: a cytidine in rRNA + S-adenosyl-L-methionine = an N(4)-methylcytidine in rRNA + H+ + S-adenosyl-L-homocysteine.
Identifier: GO:0071424
Parent terms: is a N-methyltransferase activity; is a rRNA (cytosine) methyltransferase activity
